rno-miR-6328
Rattus norvegicus, miRDB v6.0

Method: targets predicted by MirTarget, scored from 50 to 100; a score above 80 is most likely real

Predicted targets, score 80 to 90 (13):
Drd2, Spam1, Mtss2, Myo1d, Camkv, Drgx, Crispld1, Lypla2, Igf2bp1, Reep4, Tll1, Tbkbp1, Naa60

Predicted targets, score 90 to 100 (10):
Cept1, Crhr1, Dyrk2, Gpsm1, Pdik1l, Rab30, Spata2L, Thbd, Vsx2, Wls

Transcript models since retired from RefSeq, score 80 or more (1):
NM_001107028
